# cystic kidney disease

Organism: Homo sapiens
Source: Rat Genome Database disease ontology annotations
Evidence codes: EXP inferred from experiment; IAGP association of genotype and phenotype; ISO sequence orthology; ISS sequence or structural similarity

A kidney disease that is characterized by the formation of cysts (fluid-filled sacs) in and around the kidney.

Genes annotated directly (53):
- SDCCAG8 (SHH signaling and ciliogenesis regulator SDCCAG8): EXP from CTD PMID:20835237
- NOTCH2 (notch receptor 2): IAGP from ClinVar PMID:16773578
- EP300 (EP300 lysine acetyltransferase): IAGP from ClinVar PMID:25741868
- SLC34A3 (solute carrier family 34 member 3): IAGP from ClinVar PMID:24176905
- COL4A1 (collagen type IV alpha 1 chain): IAGP from ClinVar; IAGP from ClinVar PMID:28492532
- RPGRIP1L (RPGRIP1 like): IAGP PMID:17558409
- TSC2 (TSC complex subunit 2): IAGP from ClinVar PMID:18854862; IAGP from ClinVar PMID:25741868
- GBE1 (1,4-alpha-glucan branching enzyme 1): IAGP from ClinVar PMID:25741868
- TTC21B (tetratricopeptide repeat domain 21B): IAGP from ClinVar PMID:25741868; ISS from MouseDO
- ANKRD11 (ankyrin repeat domain 11): IAGP from ClinVar PMID:25741868
- CCND2 (cyclin D2): IAGP from ClinVar PMID:25741868
- ANKS6 (ankyrin repeat and sterile alpha motif domain containing 6): EXP from CTD PMID:23793029
- CEP290 (centrosomal protein 290): IAGP from ClinVar; ISS from MouseDO
- DNAJB11 (DnaJ heat shock protein family (Hsp40) member B11): IAGP from ClinVar PMID:25741868
- COL4A3 (collagen type IV alpha 3 chain): IAGP from ClinVar PMID:25741868
- TSC1 (TSC complex subunit 1): IAGP from ClinVar PMID:25741868
- SYN1 (synapsin I): IAGP from ClinVar PMID:15071120
- MYO15A (myosin XVA): IAGP from ClinVar PMID:21917145
- IFT80 (intraflagellar transport 80): EXP from CTD PMID:17468754
- IFT140 (intraflagellar transport 140): IAGP from ClinVar PMID:22282595; IAGP from ClinVar PMID:22503633; IAGP from ClinVar PMID:25741868
- DHCR7 (7-dehydrocholesterol reductase): IAGP from ClinVar PMID:11241839
- XYLT2 (xylosyltransferase 2): IAGP from ClinVar PMID:26027496
- TMEM67 (transmembrane protein 67): EXP from CTD PMID:19508969; IAGP from ClinVar PMID:19466712; ISS from MouseDO
- OTOG (otogelin): IAGP from ClinVar PMID:25741868
- UMOD (uromodulin): IAGP from ClinVar; IAGP from ClinVar PMID:21868615; IAGP from ClinVar PMID:22237754; 1 more
- NPHP3 (nephrocystin 3): ISO PMID:18371931
- KRAS (KRas proto-oncogene, GTPase): IAGP from ClinVar PMID:25741868
- GANAB (glucosidase II alpha subunit): IAGP from ClinVar PMID:25741868
- ALG9 (ALG9 alpha-1,2-mannosyltransferase): IAGP from ClinVar PMID:25741868
- PEX6 (peroxisomal biogenesis factor 6): IAGP from ClinVar PMID:19877282
- FAT4 (FAT atypical cadherin 4): EXP from CTD PMID:18604206
- JAG1 (jagged canonical Notch ligand 1): IAGP from ClinVar PMID:25741868
- USP9X (ubiquitin specific peptidase 9 X-linked): IAGP from ClinVar PMID:25741868
- SEC63 (SEC63 protein translocation regulator): IAGP from ClinVar PMID:25741868
- BBS10 (Bardet-Biedl syndrome 10): IAGP from ClinVar PMID:25741868
- HNF1B (HNF1 homeobox B): IAGP from ClinVar; IAGP from ClinVar PMID:25741868
- PKD1 (polycystin 1, transient receptor potential channel interacting): IAGP from ClinVar; IAGP from ClinVar PMID:10200984; IAGP from ClinVar PMID:10577909; 22 more
- ERCC4 (ERCC excision repair 4, endonuclease catalytic subunit): IAGP from ClinVar PMID:20221251
- DSTYK (dual serine/threonine and tyrosine protein kinase): IAGP from ClinVar PMID:27657687
- MSH6 (mutS homolog 6): IAGP from ClinVar PMID:23047549
- TYR (tyrosinase): IAGP from ClinVar PMID:25577957
- WDR35 (WD repeat domain 35): IAGP from ClinVar PMID:25741868
- ARL13B (ARF like GTPase 13B): ISO PMID:27153923
- ALG6 (ALG6 alpha-1,3-glucosyltransferase): IAGP from ClinVar PMID:25741868
- NPHP4 (nephrocystin 4): IAGP from ClinVar PMID:12205563
- PKD2 (polycystin 2, transient receptor potential cation channel): IAGP from ClinVar; IAGP from ClinVar PMID:10411676; IAGP from ClinVar PMID:10497221; 5 more
- RNASEH2C (ribonuclease H2 subunit C): IAGP from ClinVar PMID:16845400
- ALG8 (ALG8 alpha-1,3-glucosyltransferase): IAGP from ClinVar PMID:19688606; IAGP from ClinVar PMID:19862844; IAGP from ClinVar PMID:25741868
- INS (insulin): EXP from CTD PMID:9879822
- INVS (inversin): ISO PMID:24586938
- CC2D2A (coiled-coil and C2 domain containing 2A): IAGP from ClinVar PMID:16199547; IAGP from ClinVar PMID:18950740
- MED13L (mediator complex subunit 13L): IAGP from ClinVar PMID:25741868
- PKHD1 (PKHD1 ciliary IPT domain containing fibrocystin/polyductin): IAGP from ClinVar PMID:16133180; IAGP from ClinVar PMID:19914852; IAGP from ClinVar PMID:19940839; 1 more

Genes annotated directly: IAGP from ClinVar (5):
- CLCN5 (Cl-/H+ antiporter 5)
- COL7A1 (collagen type VII alpha 1 chain)
- DYNC2H1 (dynein cytoplasmic 2 heavy chain 1)
- PAX2 (paired box 2)
- PCNT (pericentrin)

Genes annotated directly: ISS from MouseDO (6):
- SLIT2 (slit guidance ligand 2)
- LAMA5 (laminin subunit alpha 5)
- ROBO1 (roundabout guidance receptor 1)
- DNM2 (dynamin 2)
- BICC1 (BicC family RNA binding protein 1)
- EPHB4 (EPH receptor B4)

Further genes annotated to more specific terms (180):
ACE, ADAMTS9, AGER, AGT, AHI1, AKT1, ALG5, ANGPT2, ANO5, APOA1, AQP1, ARHGAP29, ARL3, ARMC9, ATF1, B9D1, B9D2, BECN1, BGLAP, BMP4, BRD4, C2CD3, C3, C9, CACNA1H,
CD14, CDC25A, CDKN1A, CDON, CEP164, CEP83, CFB, CFTR, CNTRL, COL4A4, CPLANE1, CRB2, CTSB, CTSH, CYP4A22, CYS1, DCDC2, DDHD2, DEUP1, DKK3, DLL4, DNHD1, DZIP1L, EDN1, EGFR,
ELN, EPAS1, EYA1, FAM186B, FAN1, FOS, FTO, GABRG2, GATA3, GATA4, GLIS2, GNAS, GPBAR1, GREB1L, HAVCR1, HDAC6, HDAC8, HEATR6, HIF1A, IFT172, IFT54, IFT88, IL1RN, INCENP, INPP5E,
IQCB1, ITGA3, ITGA8, KANSL1, KAT6B, KATNIP, KIF14, KIF3A, KIF7, LCN2, LOC126859690, LOC126863212, LOC129937586, LOC129992813, LOC130061271, LRP2, LRP5, LRP6, MAPKBP1, MICALL2, MKKS, MKS1, MMP1, MMP12, MMP9,
MN1, MOCOS, MTOR, MYC, NEK1, NEK8, NEXMIF, NF1, NIPBL, NOS3, NPHP1, NPHP3-ACAD11, NPHP3-AS1, NPPB, NRP1, OFD1, ONECUT2, PANX1, PARK7, PARP6, PDE6D, PDGFA, PDIA6, PIAS1, PIK3CA,
PITX2, PKD1-AS1, PLA2G4A, POT1, PPARG, PRKAG2, PRKCSH, PTGS1, PTGS2, PTMA, RANGAP1, RBM48, REN, RLIG1, RMND1, ROBO2, RPGRIP1, RPS6KB1, SCAF4, SCLT1, SERPING1, SETD2, SHOC2, SLC34A1, SLC41A1,
SLC4A2, SLC6A8, SLC7A9, SOD1, SOX5, SPP1, SRC, STAT6, TBCK, TBX18, TBX5, TCTN1, TCTN2, TFAP2A, TIMP1, TMEM107, TMEM17, TMEM216, TMEM218, TMEM237, TMSB4X, TNC, TULP3, VPS33B, WDR19,
WNT4, WT1, WWTR1, XPNPEP3, ZNF423

Identifier: DOID:2975
Synonyms: cystic kidney; cystic kidney diseases; cystic kidneys; Cystic Renal Disease
Parent terms: is a kidney disease
Child terms with annotated genes: Senior-Loken syndrome (11); renal-hepatic-pancreatic dysplasia (4); autosomal dominant tubulointerstitial kidney disease 1 (1); Meckel syndrome 12 (1); polycystic kidney disease (123); Joubert syndrome 1 (34); Joubert Syndrome 2 (1); Joubert syndrome 4 (3); Joubert syndrome 7 (3); renal cysts and diabetes syndrome (5); ventriculomegaly - cystic kidney disease (1); cystic renal dysplasia (13); nephronophthisis (48); Medullary Sponge Kidney (1); Multicystic Dysplastic Kidney (26)
